# Stress Fibers

Organism: Homo sapiens
Source: miEAA, miRWalk Organs mature

microRNAs (4):
- hsa-miR-124-3p
- hsa-miR-138-5p
- hsa-miR-200b-3p
- hsa-miR-21-5p
